Organism: Mus musculus
Source: Mouse Genome Informatics, Mammalian Phenotype annotations of single-gene genotypes

Genes whose perturbation gives this phenotype (7):
- Clrn1 (clarin 1): Clrn1<tm1.1Kuna>/Clrn1<tm1.1Kuna> PMID:19414487
- Col11a1 (collagen, type XI, alpha 1): Col11a1<cho>/Col11a1<cho> PMID:1952599
- Kcne1 (potassium voltage-gated channel, Isk-related subfamily, member 1): Kcne1<pkr>/Kcne1<pkr> PMID:11003695
- Pou4f3 (POU domain, class 4, transcription factor 3): Pou4f3<tm1.1(HBEGF)Rubel>/Pou4f3<+> PMID:25995473
- Slc7a14 (solute carrier family 7 (cationic amino acid transporter, y+ system), member 14): Slc7a14<em1Jin>/Slc7a14<em1Jin> PMID:35394837
- Srrm4 (serine/arginine repetitive matrix 4): Srrm4<bv>/Srrm4<bv> PMID:423972
- Tmprss3 (transmembrane protease, serine 3): Tmprss3<m1Ingm>/Tmprss3<m1Ingm> PMID:21454591

Phenotype: absent cochlear inner hair cells
absence of the single row of flask-shaped inner hair sensory cells of the organ of Corti
Identifier: MP:0004397
Synonyms: absent cochlea auditory IHCs; absent cochlear IHCs
Parent terms: is a decreased cochlear inner hair cell number
